Organism: Mus musculus
Source: miEAA, miRBase Seed family mature

microRNAs (1):
mmu-miR-3076-3p

microRNA set: GCACUCU
